GO term: mRNA 3'-splice site recognition
Species: Mus musculus
Database: Gene Ontology annotations
Description: Recognition of the intron 3'-splice site by components of the assembling U2- or U12-type spliceosome.
Identifier: GO:0000389
Synonyms: nuclear mRNA 3'-splice site recognition
Parent terms: is a mRNA splice site recognition
Aspect: biological process
Evidence codes: IBA biological aspect of ancestor; IEA electronic annotation; ISO sequence orthology; ISS sequence or structural similarity

Genes annotated directly (2):
- Isy1 (spliceosome associated protein): involved in, IBA
- Slu7 (SLU7 splicing factor homolog (S. cerevisiae)): involved in, ISS; IEA; ISO
